Organism: Homo sapiens
Source: Harmonizome dataset GeneSigDB Published Gene Signatures
Set type: PubMedID
Association: gene-PubMedID associations by PubMedID of publication reporting gene signature
Measurement: association by data aggregation

Genes (43):
PML, SNRNP40, WRAP73, BATF, NME1-NME2, RGS14, NSD2, CDC45, CHD1L, CKS1B, UCK2, RBBP4, EMC1, IRF4, PPIH, RFC4, MCM2, CNOT3, ZWINT, MRTO4, MIR106B, RUVBL1, BOLA2, CCND2, MCM3,
CHAF1A, TCF3, ILF3, SIVA1, ACLY, MAP4K1, VARS1, SSRP1, SRPRA, TIMELESS, ENO1, STIP1, RRP9, NCAPH2, ABCF1, IL21R, USP39, FAS

Gene list: 18400362-Figure1a
Study: PMID:18400362
Link: http://genesigdb.org/genesigdb/signaturedetail.jsp?signatureId=18400362-Figure1a
